Lung_Turney04_4genes
Homo sapiens, GeneSigDB

Table 3. Prohormone convertase genes expression in DMS-79 cells compared to SCLC lines that do not produce ACTH

Tissue: Lung
Study organism: Human
Platform: Custom cDNA Array
Source paper: PMID 15149732, table31

Genes (4):
- PCSK1 (proprotein convertase subtilisin/kexin type 1)
- PCSK2 (proprotein convertase subtilisin/kexin type 2)
- PCSK5 (proprotein convertase subtilisin/kexin type 5)
- TAGLN (transgelin)
